GO term: iron ion transmembrane transport
Species: Candidozyma auris
Database: Gene Ontology annotations
Description: A process in which an iron ion is transported from one side of a membrane to the other by means of some agent such as a transporter or pore.
Identifier: GO:0034755
Synonyms: iron ion membrane transport; transmembrane iron transport
Parent terms: is a iron ion transport; is a monoatomic cation transmembrane transport
Child terms with annotated genes: heme transmembrane transport (1); iron ion import across plasma membrane (4)
Aspect: biological process
Evidence codes: IEA electronic annotation

Genes annotated directly (2):
- B9J08_003002: acts upstream of or within, IEA
- B9J08_002464: acts upstream of or within, IEA

Further genes annotated to more specific terms (4):
- B9J08_000002
- B9J08_000517
- B9J08_000418
- B9J08_002108
